Organism: Homo sapiens
Source: Enrichr
Each entry lists genes mapped to variants associated with a trait.

## 2005 nitrogen dioxide air pollution 24016 raw
Genes: MSRA, HLA-G, MAPK8IP1, LRRC4C

## 2006 nitrogen dioxide air pollution 24017 raw
Genes: MSRA, HLA-G, MAPK8IP1

## 2007 particulate matter air pollution (pm10) 24019 raw
Genes: MSRA, RIMS2, SLC9A5, HDGFL1, AMY1C, CDH12, FRMD4B, ZNF502

## Able to pay rent/mortgage as an adult 20525
Genes: SEPTIN10, MAML3, ADGRB3, TSHZ3, OR9Q1, GPHN, SCAF4

## Accpeted invitation to complete dietary questionnaire 110001
Genes: EBF1, ADAMTS9, ZNF599, MAP3K5

## Added milk to filtered coffee 100280
Genes: TMEM135, TJP1, RAP1GAP2, PCDH7

## Adult-onset Still disease STILL ADULT
Genes: TNXB, RING1, LTB, MICA, MUC21, C1orf52, HLA-DRB1

## Age asthma diagnosed by doctor 22147 raw
Genes: NYAP2, ZPBP2, THEM4, IKZF3

## Age at last live birth 2764 raw
Genes: USP4, BCL11A, MST1R, LONRF2, SORCS3, QNG1

## Age started hormone-replacement therapy 3536 raw
Genes: RSL1D1, TMEM150B, MCM8, ARHGAP6, PRRC2A

## Age started smoking in former smokers 2867 raw
Genes: CCBE1, METTL15, GALNT16, GRK7, SYT8

## Alzheimer's disease/dementia in father 20107 10
Genes: OSBPL3, P2RY1, NPHP4, APOE, LINC02898

## Alzheimer's disease/dementia in mother 20110 10
Genes: ADAMTS4, APOC1, ABI3, UNC5CL, ZFAND6, MRPL39, APOE, NECTIN2

## Alzheimer's disease/dementia in siblings 20111 10
Genes: ZFAND2B, ARMH3, APOE, TUT1, RAB6C

## Amount of alcohol drunk on a typical drinking day 20403
Genes: KLB, ADH1B, KANSL1, EIF4E, SNX10, PALM2AKAP2

## Any ICDMAIN event in hilmo or causes of death ICDMAIN ANY ENTRY
Genes: MLLT10, SKIDA1, NOC3L, CENPC, PCDH17

## Any mental disorder KRA PSY ANYMENTAL
Genes: SLC15A1, COQ2, KIRREL3, NCAPG2

## Arthropathic psoriasis L12 PSORI ARTHRO
Genes: HLA-DRB5, HLA-DRA, SKIC2, MICA

## Asthma hospital admissions 1 ASTHMA HOSPITAL1
Genes: HLA-DQB1, LHFPL3, HLA-B, GATA3

## Asthma J10 ASTHMA
Genes: HLA-DQB1, LHFPL3, HLA-B, GATA3

## Asthma J10 ASTHMA MAIN
Genes: HLA-DQB1, LHFPL3, HLA-B, GATA3

## Average champage/white wine intake 1578
Genes: NSF, CRHR1, KANSL1, VWC2L

## Average weekly spirits intake 1598
Genes: FTO, TAS2R30, LRFN5, STRBP

## Beef intake 103020
Genes: DHRS12, WASF3, NAA60, NFE2L3

## Been injured or injured someone else through drinking but not in the last year 20411 1
Genes: ADH1B, SLCO3A1, RFX3, DMD, ADAMTS9, SH3BGR

## Been involved in combat or exposed to war-zone 20527
Genes: GABRA3, ZCCHC13, COXFA4, ANXA10

## Belittlement by partner or ex-partner as an adult 20521
Genes: CSGALNACT1, DNAH5, ELMO1, OR2J2

## Bilateral oophorectomy 2834
Genes: ARL14EP, SCGB1C1, GSDMC, TERT, GREB1

## Bleeding gums 6149 3
Genes: ATP5MJ, NUF2, FTCDNL1, SORCS1

## Both eyes affected by hypermetropia 5832 3
Genes: FAM167A, SORCS1, HCN1, ISL1, MORC1, MOB3B

## Breast cancer in siblings 20111 5
Genes: RAD51AP2, TOX3, CCND1, NRXN3, RAB27B, GLS, CDH18

## Bring up phlegm/sputum/mucus on most days 22504
Genes: MUC2, FUT2, SLC25A37, HLA-DRB1

## C PRIMARY LYMPHOID HEMATOPOIETIC
Genes: EOMES, TERT, ATF6B, FIGN, AP3B2, MICA, EFL1, HLA-DQA1

## C RESPIRATORY INTRATHORACIC
Genes: DLC1, MEGF10, MICAL3, CSMD1, ZNF730

## C STROKE
Genes: COL5A1, DEFB112, PITX2, LMBR1

## Cake intake 102190
Genes: GALNT13, UBLCP1, CDH13, CSTF2, PPARGC1A, BEST3, CSMD1

## Cancer year/age first occurred 84 raw
Genes: EFNB2, CDCA7L, CEACAM1, TRAF5, MTX3, TNFAIP8, CALN1, CTSC

## Carotene intake 100019 raw
Genes: CHID1, RNF13, DAPK1, GALNTL6, PAX1, TRPM5, ARHGAP5

## Cataract 6148 4
Genes: SLC24A3, NPLOC4, GLUD2, EPHA8, CDH4, MYEOV, PCDH18, NAALADL2

## Chalazion H7 CHALAZION
Genes: DAO, FRZB, SECTM1, TAP2, NEMF


Collection: UK Biobank GWAS v1
